Organism: Caenorhabditis elegans
Source: WormEnrichr library Phenotypes WormBase 2018
Set type: genes associated with a phenotype

Genes (10):
deps-1, dcr-1, eri-3, eri-1, rrf-3, eri-9, ergo-1, mut-7, glp-4, prg-1

Gene list: siRNA expression variant WBPhenotype:0001776
